GO term: monooxygenase activity
Species: Candida tropicalis MYA-3404
Database: Gene Ontology annotations
Description: Catalysis of the incorporation of one atom of molecular oxygen (O2) into the substrate and the reduction of the other atom of O2 to water.
Identifier: GO:0004497
Parent terms: is a oxidoreductase activity
Child terms with annotated genes: oxidoreductase activity, acting on single donors with incorporation of molecular oxygen, incorporation of one atom of oxygen (internal monooxygenases or internal mixed function oxidases) (1); oxidoreductase activity, acting on paired donors, with incorporation or reduction of molecular oxygen, NAD(P)H as one donor, and incorporation of one atom of oxygen (5); oxidoreductase activity, acting on paired donors, with incorporation or reduction of molecular oxygen, reduced flavin or flavoprotein as one donor, and incorporation of one atom of oxygen (10); oxidoreductase activity, acting on paired donors, with incorporation or reduction of molecular oxygen, reduced iron-sulfur protein as one donor, and incorporation of one atom of oxygen (1); oxidoreductase activity, acting on paired donors, with incorporation or reduction of molecular oxygen, another compound as one donor, and incorporation of one atom of oxygen (1); inositol oxygenase activity (1)
Aspect: molecular function
Evidence codes: IEA electronic annotation

Genes annotated directly: enables, IEA (11):
- ERG11 (sterol 14-demethylase)
- CTRG_01060 (uncharacterized protein)
- CTRG_05449 (uncharacterized protein)
- CTRG_02725 (uncharacterized protein)
- ERG5 (C-22 sterol desaturase)
- CTRG_02099 (LLM class flavin-dependent oxidoreductase)
- ALK6 (Alk6p)
- ALK2 (Alk2p)
- DIT2 (putative cytochrome)
- CTRG_03115 (cytochrome P450)
- ALK8 (Alk8p)

Further genes annotated to more specific terms (11):
COQ6, CTRG_02278, CTRG_02446, CTRG_03114, CTRG_03917, CTRG_04420, CTRG_05457, CTRG_06226, ERG1, ERG251, HMX1
